# TG(20:0/18:4(6Z,9Z,12Z,15Z)/22:6(4Z,7Z,10Z,13Z,16Z,19Z))

Organism: Homo sapiens
Source: Harmonizome dataset HMDB Metabolites of Enzymes
Set type: metabolite
Association: protein-metabolite associations by manual literature curation
Measurement: association by literature curation

Genes (34):
PNPLA4, MOGAT3, CES1, LIPF, DGAT1, APOA5, P4HB, PNLIPRP1, LIPE, PNPLA3, MTTP, MGLL, CPT1B, APOB, CPT1A, APOA4, LIPG, LIPC, MOGAT1, LIPA, SLC27A1, CETP, DGAT2, PLB1, PNLIPRP2,
CEL, CPT2, APOA1, APOE, MOGAT2, LPL, PNLIP, APOC3, CD36

Link: http://www.hmdb.ca/metabolites/HMDB46125
